GO term: negative regulation of wax biosynthetic process
Species: Arabidopsis thaliana
Database: Gene Ontology annotations
Description: Any process that stops, prevents or reduces the frequency, rate or extent of wax biosynthetic process.
Identifier: GO:1904277
Synonyms: down regulation of wax anabolism; down regulation of wax biosynthesis; down regulation of wax biosynthetic process; down regulation of wax formation; down regulation of wax synthesis; down-regulation of wax anabolism
Parent terms: is a negative regulation of lipid biosynthetic process; is a regulation of wax biosynthetic process
Regulates: negatively regulates wax biosynthetic process
Aspect: biological process
Evidence codes: IMP mutant phenotype

Genes annotated directly (1):
- AT5G61590 (Integrase-type DNA-binding superfamily protein): acts upstream of or within, IMP PMID:24692420
